maintenance of gastrointestinal epithelium
Gallus gallus, Gene Ontology annotations

Protection of epithelial surfaces of the gastrointestinal tract from proteolytic and caustic digestive agents.

Identifier: GO:0030277
Parent terms: is a epithelial structure maintenance; is a digestive system process
Child terms with annotated genes: intestinal epithelial structure maintenance (2)
Aspect: biological process
Evidence codes: IBA biological aspect of ancestor; IEA electronic annotation; ISM sequence model

Genes annotated directly (6):
- A0A8V0YK80: involved in, IBA
- CRACD (capping protein inhibiting regulator of actin dynamics): involved in, IBA
- PBLD (phenazine biosynthesis like protein domain containing): involved in, IEA
- RBP4 (retinol binding protein 4): involved in, ISM PMID:11738088
- STRAP (serine/threonine kinase receptor associated protein): involved in, IEA
- VSIG1 (V-set and immunoglobulin domain containing 1): involved in, IEA; IBA

Further genes annotated to more specific terms (2):
HSPB1 TLR4
